Organism: Homo sapiens
Source: Harmonizome dataset CCLE Cell Line Gene CNV Profiles
Set type: cell line
Association: gene-cell line associations by copy number variation of gene across cell lines
Measurement: copy number variation by microarray

High copy number (291):
POTED, LOC541473, CHAMP1, NCOA7, C2orf80, WDR7, LINC00353, RNASEL, LOC284648, RGS16, RGS8, SHCBP1L, LAMC2, LAMC1, ASTN2, MYO16, DHX9, NPL, APOBEC4, SMG7-AS1, NCF2, SMG7, ARPC5, LINC00559, RASA3,
NMNAT2, MIR622, GPC5-AS1, BRINP3, RGL1, MIR122, MIR3591, LINC00410, ALPK2, ZNF532, RAP2A, OACYLP, PCDH20, LMAN1, CPLX4, RAX, ATP8A2, CCBE1, MALT1, NEDD4L, MBNL2, DIAPH3-AS2, DIAPH3-AS1, TDRD3, DIAPH3,
MIR3169, LOC100129917, GRP, SEC11C, RNF113B, MIR3170, ZIC5, ZIC2, GUSBP4, LINC00379, MIR92A1, MIR17HG, MIR19B1, MIR18A, MIR17, MIR20A, MIR19A, GPC5, LINC00359, IPO5, PCCA-AS1, TMTC4, GPR183, GPR18, SLC15A1,
STK24, OXGR1, GGACT, CPLX1, MIR4306, FKSG29, UBAC2-AS1, MIR623, UBAC2, GPR180, LOC388692, PCCA, DOCK9, MIR2681, MIR4705, CLDN10-AS1, DZIP1, NALCN-AS1, CLDN10, HS6ST3, ITGBL1, PADI4, PADI6, CLYBL, RCC2,
DCT, TGDS, SOX21, METTL21C, TPP2, UGGT2, METTL21EP, BIVM-ERCC5, ERCC5, FGF14-IT1, FGF14-AS2, KLHDC7A, FARP1, PADI1, IGSF21, ACTL8, ABCC4, SDHB, DNAJC3, BIVM, LRTM3, TEX30, POGLUT2, PADI2, SLC10A2,
MIR548AS, ARHGEF10L, MPV17L, CPLANE2, ARHGEF19, PAX7, TM9SF2, SPATA21, NALCN, PADI3, NECAP2, SZRD1, BMERB1, LINC01134, FBXO42, SMIM1, GFOD3P, CCDC27, C1orf174, DFFB, LRRC47, CEP104, UQCRHL, EPHA2, TMEM51-AS1,
LOC284661, PRDM2, MFAP2, CTRC, CASP9, CELA2B, CELA2A, ZBTB17, EFHD2, SPEN, PDPN, SRARP, TPRG1L, WRAP73, FGF14, TP73, LOC400736, SLC25A34, FBLIM1, TMEM82, SPEN-AS1, ATP13A2, LINC01346, AJAP1, MIR4689,
DFFA, CENPS, CORT, CENPS-CORT, AGMAT, DNAJC16, MIR4417, PRAMEF16, LRRC38, MIR551A, UTS2, VAMP3, PER3, TBC1D3C, RBP7, MASP2, TARDBP, CIROZ, ACOT7, ANGPTL7, MTOR-AS1, UBIAD1, DDI2, CFAP107, PRAMEF12,
TH, INS, INS-IGF2, IGF2-AS, IGF2, MIR483, DRAXIN, FBXO6, MAD2L2, FBXO2, AADACL4, DISP3, HSPB7, PRAMEF1, MIR4632, PRAMEF17, AADACL3, MIR34A, MTOR, SRM, EXOSC10, PRAMEF14, PRAMEF15, PRAMEF9, PLOD1,
MIIP, MFN2, GPR153, HES3, GPR157, RNF207, ICMT, TNFRSF9, PARK7, CASZ1, RPL22, CHD5, PGD, KIAA2013, NMNAT1, DHRS3, AGTRAP, MTHFR, TNFRSF8, ERRFI1, PEX14, CCL4, FBXO44, RNU6-48P, TNFRSF1B,
FAM131C, CLCNKB, PRAMEF19, LOC391003, CROCCP3, CLCNKA, KCNAB2, SLC2A5, SLC2A7, UBE4B, LZIC, CTNNBIP1, TMEM201, CLCN6, NPPA-AS1, NPPA, NPPB, ESPN, MIR4252, HES2, FHAD1, SLC45A1, CA6, PRAMEF11, NOL9,
PLEKHG5, TAS1R1, ZBTB48, KLHL21, TNFRSF25, VPS13D, IGFBP6, PHF13, THAP3, PRDM16-DT, ACTRT2, DNAJC11, MIR4251, PRAMEF20, ARHGEF16, MEGF6

Low copy number (625):
ASAH1, ADAM6, BTG4, CENPL, GSX2, LINC01599, VCPKMT, NEMF, ARF6, KLHDC2, LRR1, RPS29, POLE2, DNAAF2, RPL36AL, MGAT2, KLHDC1, KLF6, CADPS, PRPF40A, DARS2, ZNF778, FERMT2, LINC01588, L2HGDH,
TMX1, LINC00640, FRMD6-AS1, MIR5580, BMP4, KIAA0586, DACT1, TIMM9, TOMM20L, GPR135, L3HYPDH, DHRS7, PSMA3, GNPNAT1, ADAM20, ADAM20P1, CFL2, EAPP, SPTSSA, IGBP1P1, MAP3K9, MBIP, CYBRD1, TMEM178B, CCDC175,
JKAMP, PTCSC3, PTGDR, PTGER2, PPP2R3C, INSM2, TXNDC16, NFKBIA, PSMA6, SOS2, ABHD12B, DMAC2L, CDKL1, BRMS1L, MED6, PSEN1, NUMB, RIOX1, CNIH1, CGRRF1, GMFB, CDKN3, NAA30, AP5M1, CCDC198,
SIX1, ARID4A, SIX6, ACTR10, C14orf39, PCNX4, ERO1A, DDHD1, LOC100289511, SLC10A1, SUSD6, SRSF5, ERH, SLC39A9, CCDC177, SNX6, PLEKHD1, EXD2, FAM177A1, MIR548Y, ADAM21, SIX4, TRMT5, CDC50B, PSMA3-AS1,
RAB3C, NKX2-8, NKX2-1, SFTA3, VTI1B, PIGH, RDH11, ARG2, RTRAF, NID2, SNORD127, RNF150, TRIM9, SGPP1, WDR89, PYGL, MAP4K5, EXOC5, RALGAPA1, RPH3AL, TEX21P, PRORP, RBM25, LINC00520, TBPL2,
SOCS4, WDHD1, DLGAP5, LGALS3, MAPK1IP1L, FBXO34, PPM1A, LOC145474, DCAF4, EIF2S1, PLEK2, PARP4, RPL10L, RARB, ATP6V1D, SEC23A, GEMIN2, PNN, SLC25A21-AS1, PAX9, ADAM21P1, COX16, SYNJ2BP, SLC38A6, MNAT1,
GNG2, ATL1, TTC9, MIR4308, GPX2, CHURC1, RAB15, FNTB, MIR4706, CHURC1-FNTB, LOC100506321, ZBTB25, AKAP5, ZBTB1, HSPA2, PPP1R36, MTHFD1, PPP2R5E, ZFYVE1, KTN1, KTN1-AS1, TMEM260, RPL13AP3, OTX2, LINC03033,
PSMC6, STYX, PCNX1, SNORD56B, ACOT6, ZNF410, ENTPD5, PNMA1, PTGR2, DNAL1, ACOT4, DLG5-AS1, RPS24, POLR3A, ISCA2, NPC2, MIR4709, PROX2, FCF1, AREL1, RPS6KL1, YLPM1, DLST, FOS, SSTR1,
CLEC14A, PGF, LINC01220, TMED10, NEK9, JDP2, ZC2HC1C, MLH3, EIF2B2, RDH12, ACYP1, ALDH6A1, BBOF1, MIA2, LOC100288846, TRAPPC6B, GPHB5, ACOT2, COMTD1, VDAC2, SAMD8, MIR4503, EGLN3, SYNJ2BP-COX16, DCAF5,
SRP54, FKBP3, SAV1, FOXA1, ZFP36L1, FSCB, GCH1, MAX, MIR4708, FUT8-AS1, SERTAD4BP, ATG14, SAMD4A, PRPF39, ARMH4, ESR2, MIR4505, GPR137C, AFG1L, DORIP1, KLHL28, LINC00856, ZFYVE26, DNAJC9, MRPS16,
PLA2G12B, OIT3, P4HA1, NUDT13, ECD, FAM149B1, MYOZ1, FANCM, DUSP13B, SYNDIG1L, VRTN, ABCD4, VSX2, DNAJC9-AS1, BAZ1A, MECOM, HIF1A-AS2, FRMD6-AS2, NDST2, ZSWIM8-AS1, NIN, GARIN2, RHOJ, ZNF503-AS1, PLEKHG3,
CCDC196, SPTB, PAPLN, TOGARAM1, MIS18BP1, PELI2, COQ6, FAM161B, PPIF, MIR4676, SYNPO2L, MSS51, USP54, PLAU, C10orf55, ERG28, GALNT16, DUSP29, FBXO33, AGAP5, LINC00648, FLVCR2, SLC8A3, ZNF503-AS2, ZNF503,
CFAP70, RTN1, CAMK2G, POFUT4, CHCHD1, ZSWIM8, RGS6, PALS1, SNAPC1, SYT16, SYNE2, NPFFR1, DLG5, TMEM229B, PLAC9, TMEM254, DNAJB12, DDIT4, MCU, ALOX15, MBL1P, SEC24C, GLUD1P3, BMS1P4, PPA1,
PCBD1, SGPL1, UNC5B-AS1, SLC29A3, SPATA45, OTX2-AS1, PRF1, NODAL, SFTPA2, EIF4EBP2, MICU1, ANXA7, ANAPC16, PPP3CB, VSIR, PLK2, GAPT, MIPOL1, AP3M1, SMOC1, FRMD6, LINC01310, LOC642361, DYDC1, DYDC2,
BATF, SIPA1L1, DAAM1, PALD1, ZMIZ1-AS1, PSAP, SLC35F4, ADGRV1, VCL, CHST3, SFTPD, PRXL2A, TBATA, PLEKHH1, LTBP2, ASCC1, SPOCK2, KAT6B, TSPAN14, RNF138P1, ESM1, GZMA, GZMK, GPX8, CCNO,
MIR449C, MIR449B, MCIDAS, MIR449A, DHX29, FUT8, LINC00639, LRFN5, MTREX, ZCCHC24, LINC00857, SMIM15, WASHC2A, MIR5687, CDC20B, HIF1A, PLPP1, IL31RA, DDX4, ACTN1, PRKCH, ACTBL2, ANKRD55, TMEM254-AS1, GUCY1A1,
DPF3, C10orf105, IL6ST, UNC5B, MIER3, SETD9, GPBP1, PROK2, GPR27, POU1F1, CHMP2B, MIR4795, MAT1A, FAM30A, FOXP1, SHQ1, MAP3K1, HTR1F, PSMD6-AS2, PSMD6, PRICKLE2-AS3, PRICKLE2-AS2, SH2D4B, LINC00994, PRICKLE2-AS1,
LINC00870, VGLL3, LRRC4C, LINC03122, MIR4272, SLC38A9, C3orf38, ZNF654, LRRC20, ZSWIM6, GXYLT2, AKAP6, C3orf49, THOC7, PRICKLE2, ERCC8, CGGBP1, MTRNR2L1, ADK, PTH1R, PRSS42P, ELOVL7, MIR5688, KBTBD8, DEPDC1B,
EBLN2, MIR1284, FAM27E5, PART1, NRADDP, CCDC12, EIF4E3, MYL3, RYBP, KDM6A, FLJ36000, LOC100288974, MIDEAS, NBEAL2, LIN52, BMS1P20, TTLL5, KIF9, CADM2-AS2, PPP4R2, KCNH5, MAGI1-AS1, ANXA11, LILRB3, CAMP,
MIR4443, CDC25A, NME6, SPINK8, ZNF589, TREX1, TMA7, PLXNB1, ATRIP, CCDC51, BEND3P3, LILRA6, CSPG5, PTPN23, TRIM49, ZMIZ1, KLHL18, SETD2, NDUFAF2, TGIF2LY, ADAMTS9-AS2, RIMS2, KIF9-AS1, ATXN7, VPREB1,
ELP6, NDUFAF3, DALRD3, IMPDH2, MIR191, MIR425, WDR6, P4HTM, MIR4793, UCN2, SHISA5, IP6K2, MST1, APEH, PDZRN3, SLC25A26, KCNJ18, CCDC144NL, KCNJ12, CDHR4, GMPPB, RNF123, AMIGO3, MIR5193, INKA1,
UBA7, MON1A, MST1R, CAMKV, RRP9, ABHD14B, GPR62, PCBP4, ABHD14A, PARP3, RPL29, ACY1, RBM15B, MANF, ABHD14A-ACY1, IQCF1, IQCF5, IQCF2, SLC25A20, PRKAR2A, COL7A1, MIR711, UQCRC1, MIR1226, FBXW12,
SLC26A6, TMEM89, CELSR3, LINC00696, BSN, BSN-DT, POC1A, QARS, CIMIP7, TRAIP, IP6K1, DCAF1, IQCF4P, IQCF6, IQCF3, GRM2, RBM5, RBM5-AS1, NAA80, HYAL3, IFRD2, ARIH2OS, GNAI2, LSMEM2, SEMA3B,
ARIH2, DHX30, WNT5A, MIR3938, DUSP7, PFKFB4, MIRLET7G, ALAS1, PPM1M, TWF2, TLR9, DHRS7B, CDRT15L2, CCDC144CP, USP19, LAMB2, KLHDC8B, CCDC71, LAMB2P1, QRICH1, IHO1, ADGRB3, SLC38A3, GNAT1, SEMA3F,
NICN1, TUSC2, HYAL2, AMT, TCTA, GPX1, NPRL2, CYB561D2, TMEM115, ZMYND10, RASSF1, STIMATE, STIMATE-MUSTN1, MUSTN1, TASOR, CEP15, TBC1D28, FEZF2, NCKIPSD, DENND6A, SMARCC1, ARHGEF3-AS1, ASB14, ARF4, RAD54L2

Gene set: NAMALWA
